Gene set: Congenital hypothyroidism
Species: Homo sapiens
Database: Enrichr library Rare Diseases GeneRIF Gene Lists
Set type: genes associated with a disease
Resource: https://www.ncbi.nlm.nih.gov/gene/about-generif

Genes (69):
ACP5, CDC42, CDCA8, CHD7, COL1A1, CPB2, CUL1, DIO3, DNAJC17, DUOX1, DUOX2, DUOXA1, DUOXA2, EED, EIF2AK3, EN2, EP300, EXOSC2, EZH2, FOXE1, FOXP3, FTH1, G6PC3, GLIS3, GNAS,
HHEX, IGSF1, ISL1, IYD, JAG1, KAT6B, LHX3, LINC01602, MC2R, NEXMIF, NKX2-1, NKX2-5, NNT, NOS2, NTN1, PAX8, PAX9, POU1F1, SALL1, SETD2, SGPL1, SHOX, SLC26A4, SLC5A5, SMARCAL1,
STAMBP, STAT3, SUZ12, TBL1X, TFPI, TFRC, TG, TGM1, THBD, THRA, TNF, TPO, TRHR, TSHB, TSHR, UBR1, WFS1, WWTR1, ZBTB20
